# Botulism

Organism: Homo sapiens
Source: Enrichr library Jensen DISEASES
Set type: genes associated with a disease
Resource: http://diseases.jensenlab.org/

Genes (19):
BRD3, C1D, CRTAC1, DPAGT1, GPA33, HCFC2, LRRC25, NSF, SCAND1, SNAP25, SV2A, SV2B, SV2C, SYT1, SYT2, TSN, TUSC3, VAMP1, VAPA
